Compounds and their targets, Probes & Drugs
Organism: Homo sapiens
Each line gives the genes, then the name.

GRM5 (allosteric modulator; biochemical pActivity 7.66) -> PMID14697765C16a
GRM5 (allosteric modulator; biochemical pActivity 7.66; cellular pActivity 9.1) -> compound 23 [PMID: 17590335]
GRM5 (allosteric modulator; biochemical pActivity 7.7; cellular pActivity 7.6) -> VU 0285683
GRM5 (allosteric modulator; biochemical pActivity 7.8) -> PMID20809633C29b
GRM5 (allosteric modulator; biochemical pActivity 7.84; cellular pActivity 7.84) -> PMID21757343C30
GRM5 (allosteric modulator; biochemical pActivity 7.89; cellular pActivity 7.89) -> PMID23434029C41
GRM5 (allosteric modulator; biochemical pActivity 7.8; cellular pActivity 7.57) -> CDPPB
GRM5 (allosteric modulator; biochemical pActivity 7.9; cellular pActivity 7.89) -> VU0463841
GRM5 (allosteric modulator; biochemical pActivity 8.0) -> PMID16439120C26
GRM5 (allosteric modulator; biochemical pActivity 8.04) -> PMID15482906C10
GRM5 (allosteric modulator; biochemical pActivity 8.07) -> alloswitch-1
GRM5 (allosteric modulator; biochemical pActivity 8.0; cellular pActivity 7.41); AMPC (biochemical pActivity 5.75) -> VU-1545
GRM5 (allosteric modulator; biochemical pActivity 8.27; cellular pActivity 7.85) -> AZD 9272
GRM5 (allosteric modulator; biochemical pActivity 8.41) -> PMID15482908C8
GRM5 (allosteric modulator; biochemical pActivity 8.5) -> BOMA
GRM5 (allosteric modulator; biochemical pActivity 8.6) -> GRN-529
GRM5 (allosteric modulator; biochemical pActivity 8.7; cellular pActivity 9.23) -> MTEB
GRM5 (allosteric modulator; biochemical pActivity 9.0) -> PMID16439120C20
GRM5 (allosteric modulator; biochemical pActivity 9.0) -> Methoxy-PEPy
GRM5 (allosteric modulator; biochemical pActivity 9.14; cellular pActivity 8.92) -> PMID17723296C18
GRM5 (antagonist, modulator; drug target) -> AZD2066
GRM5 (antagonist; biochemical pActivity 5.63); GRM1 (antagonist; biochemical pActivity 9.06; cellular pActivity 8.52) -> JNJ-16567083
GRM5 (antagonist; drug target) -> DASOLAMPANEL ETIBUTIL
GRM5 (biochemical pActivity 4.24); GRM1 (cellular pActivity 5.32) -> WAY-297750
GRM5 (biochemical pActivity 4.51); GRM1 (biochemical pActivity 5.28) -> PD178171
GRM5 (biochemical pActivity 4.73) -> PD241203
GRM5 (biochemical pActivity 4.85) -> (RS)-3-Hydroxyphenylglycine
GRM5 (biochemical pActivity 5.01; cellular pActivity 4.34) -> PD181462
GRM5 (biochemical pActivity 5.12; cellular pActivity 5.95) -> PD180682
GRM5 (biochemical pActivity 5.14; cellular pActivity 4.74) -> PD186988
GRM5 (biochemical pActivity 5.1; cellular pActivity 5.1); GRM1 (cellular pActivity 8.74) -> [11C]FIMX
GRM5 (biochemical pActivity 5.24); GRM6 (biochemical pActivity 5.21) -> D-HOMOCYSTEINESULFINIC ACID
GRM5 (biochemical pActivity 5.26) -> PD183042
GRM5 (biochemical pActivity 5.26; cellular pActivity 4.82); GCK (biochemical pActivity 4.98) -> PD119691
GRM5 (biochemical pActivity 5.33) -> PD180790
GRM5 (biochemical pActivity 5.33); GRM1 (allosteric modulator; biochemical pActivity 8.32) -> PMID22266036C9a
GRM5 (biochemical pActivity 5.44) -> PD180788
GRM5 (biochemical pActivity 5.54) -> PD181689
GRM5 (biochemical pActivity 5.55) -> PD186986
GRM5 (biochemical pActivity 5.6) -> PD182999
